Organism: Homo sapiens
Source: Harmonizome dataset Pathway Commons Protein-Protein Interactions
Set type: interacting protein
Association: protein-protein associations from low-throughput or high-throughput protein-protein interaction data
Measurement: association by data aggregation

Genes (444):
ACTA2, ACTB, ACTBL2, ADARB1, AGO1, AGO2, AGO3, AHCY, AIFM1, ALB, ALDH1B1, ALDH3A2, AMPD1, ANKFY1, AP2A1, APOBEC3B, APP, ASAP2, ASPH, ATG13, ATG16L1, ATG3, ATG4A, ATG4B, ATG5,
ATG7, ATP1A1, ATP5F1A, ATP5F1B, BAG4, BEND5, BNIP3L, BUB3, C18orf32, C1QBP, CAD, CALCOCO2, CALU, CASP8, CCT2, CCT4, CCT5, CCT6A, CCT7, CCT8, CFL1, CHTOP, CIZ1, CKB, CLINT1,
CLTA, CLTC, CLTCL1, COPB1, COXFA4, CPSF6, CSNK2A1, CSNK2A2, CSTB, CTPS1, CYP2C8, DAP3, DARS1, DAZAP1, DCAF1, DDX1, DDX17, DDX20, DDX24, DDX3X, DDX5, DENND3, DGAT2L7P, DHX15, DHX8,
DHX9, DLAT, DLD, DNAJA1, DNAJC10, DNAJC7, DOCK1, DOCK7, DSP, DVL2, DYNC1H1, EEF1A1, EEF1A2, EEF1G, EEF2, EFTUD2, EGFR, EIF3A, EIF5A, EIF5A2, ELAVL1, ENO2, EPAS1, EPHA7, EPRS1,
ERH, EWSR1, EXOSC2, F8, FASN, FBXW11, FKBP4, FLG2, FLNC, FOXK1, FOXK2, FUNDC1, FUS, FYCO1, GABARAP, GABARAPL1, GABARAPL2, GANAB, GAPDH, GART, GDI1, GFAP, GMDS, GMPS, GRB2,
GRWD1, GSTP1, H2BC21, HACD3, HADHA, HADHB, HNRNPA0, HNRNPA1, HNRNPA2B1, HNRNPA3, HNRNPAB, HNRNPC, HNRNPCL1, HNRNPD, HNRNPDL, HNRNPF, HNRNPH1, HNRNPH2, HNRNPH3, HNRNPK, HNRNPL, HNRNPM, HNRNPR, HNRNPU, HNRNPUL1,
HNRNPUL2, HSP90AA1, HSP90AB1, HSP90AB2P, HSPA1B, HSPA1L, HSPA2, HSPA4, HSPA4L, HSPA5, HSPA6, HSPA7, HSPA8, HSPA9, HSPB1, HSPH1, HTT, IGF2BP1, ILF2, ILF3, IPO5, IQCB1, IQGAP2, IQSEC1, IRS4,
KEAP1, KHDRBS1, KHSRP, KIF15, KLHL12, KPNA2, KRT1, KRT10, KRT13, KRT14, KRT2, KRT24, KRT27, KRT5, KRT71, KRT75, KRT9, KYAT3, LGALS3, LGALS3BP, LLGL1, LRRC47, LTV1, MAP1A, MAP1B,
MAP1LC3B, MAP1S, MAP4, MAP7D1, MARS1, MAT2A, MATR3, MCCC2, MCM3, MDH2, MIF, MOV10, MRPS11, MRPS14, MRPS22, MSH6, MTAP, MTHFD1, MTHFD1L, MYCBP2, MYO1B, NAP1L1, NBR1, NCOA5, NEDD4,
NEK1, NEK9, NFKB1, NIPSNAP1, NIPSNAP2, NLRP3, NME1, NONO, NPM1, NSMAF, NUCLEOLIN, NUP214, OAT, OPTN, PA2G4, PABPC1, PADI3, PCMT1, PCNA, PDCD6, PDCD6IP, PDIA6, PDXK, PEF1, PELP1,
PFAS, PGAP1, PGK1, PHGDH, PIAS4, PIK3C2A, PINK1, PKM, PLOD1, PLOD3, POFUT2, PPA1, PPIA, PPP1CC, PRDX1, PRDX2, PRDX3, PRDX6, PRKAA1, PRKAA2, PRKAB1, PRKAB2, PRKACA, PRKAG1, PRKAG2,
PRKAR2A, PRKCI, PRKDC, PRPF38B, PRPF39, PRPF40A, PRPF6, PSMB5, PSMD4, PTBP1, PUF60, PURA, RAB33B, RAB3GAP1, RAB3GAP2, RABGAP1, RABGAP1L, RASSF1, RASSF5, RB1CC1, RBBP6, RBM12B, RBM14, RBM15, RBM15B,
RBM22, RBM3, RBMX, RBMXL2, RCBTB1, RCC2, RDH12, RNPS1, RPL11, RPL13, RPL14, RPL18, RPL18A, RPL21, RPL3, RPL31, RPL38, RPL4, RPL5, RPL6, RPL8, RPLP0, RPLP1, RPLP2, RPS13,
RPS14, RPS16, RPS17, RPS2, RPS20, RPS3, RPS4X, RPS8, RPS9, RRBP1, RRP1, RTCB, RUVBL1, RUVBL2, S100A9, SAFB, SAFB2, SAMHD1, SDHA, SEC23A, SEC24B, SEC61A1, SERBP1, SET, SF3A1,
SF3B3, SFPQ, SLC25A13, SLC25A3, SLC25A5, SLC25A6, SMARCC2, SNCA, SNRNP200, SNRPC, SNRPD1, SNRPD3, SNRPE, SNRPG, SPTAN1, SPTBN1, SQSTM1, SRP9, SRPK1, SRPX, SRRM2, SRRT, SRSF1, SRSF10, SRSF2,
SRSF3, SRSF4, SRSF7, SRSF9, SSBP1, SSR4, STK3, STK4, STRBP, SYNCRIP, SYNPO2, TAF15, TARDBP, TARS1, TBC1D1, TBC1D10A, TBC1D10B, TBC1D16, TBC1D17, TBC1D2, TBC1D25, TBC1D2B, TBC1D5, TBC1D7, TBC1D9,
TBC1D9B, TCP1, TECR, TFG, THOC6, TIA1, TIAL1, TIMM50, TMA16, TMEM160, TMEM59, TNRC6B, TOLLIP, TPR, TRA2A, TRAP1, TRIM21, TRIM28, TRIM41, TUBA1B, TUBA1C, TUBA3C, TUBA4A, TUBB, TUBB1,
TUBB2A, TUBB4B, TUFM, TXN, UBA52, UBC, UBE2L3, UBQLN1, UBQLN4, ULK1, VCP, VIM, WDFY3, XRN2, YAE1, YLPM1, ZCCHC8, ZNF326, ZNF638

Set: MAP1LC3A
microtubule-associated protein 1 light chain 3 alpha. MAP1A and MAP1B are microtubule-associated proteins which mediate the physical interactions between microtubules and components of the cytoskeleton. MAP1A and MAP1B each consist of a heavy chain subunit and multiple light chain subunits. The protein encoded by this gene is one of the light chain subunits and can associate with either MAP1A or MAP1B. Two transcript variants encoding different isoforms have been found for this gene. The expression of variant 1 is suppressed in many tumor cell lines, suggesting that may be involved in carcinogenesis. [provided by RefSeq, Feb 2012] (NCBI Entrez Gene Database, 84557)
Link: http://www.ncbi.nlm.nih.gov/gene/84557
